Compound: Kinome_1117
Species: Homo sapiens
Database: DSigDB
Evidence: kinase inhibitor profiling, Roche panel

Targets (1):
- CDK2 (cyclin dependent kinase 2): Ki 5.01187 nM
